microRNA set: late endosome lumen (GO:0031906)
Species: Homo sapiens
Database: miEAA, GO Annotations indirect mature

microRNAs (10):
hsa-miR-4284 hsa-miR-21-5p hsa-miR-16-5p hsa-miR-10a-5p hsa-miR-6511a-3p hsa-miR-4705 hsa-miR-3614-3p hsa-miR-6511b-3p hsa-miR-103b hsa-miR-26b-5p
